Gene set: MGA human tf ARCHS4 coexpression
Species: Homo sapiens
Database: Enrichr library ARCHS4 TFs Coexp
Set type: genes whose expression correlates most with the named gene across public RNA-seq samples
Resource: http://amp.pharm.mssm.edu/archs4

Genes (299):
ZNF91, ATR, BLOC1S6, ALMS1, RBM26, XRN1, TPR, ARHGAP5, ZNF891, RP11-10O17.1, WAPL, USP34, PRR14L, LRP6, ASH1L, SZT2, SLC60A2, PIK3C3, NOL9, WTIP, SYNE2, LARS1, NF1, THUMPD1, QSER1,
PLCG2, ZNF483, ZNF8, NRSN1, CEP350, POU2F1, HELB, NOPCHAP1, MYSM1, NR2C2, UBR5, RICTOR, NSD1, LRBA, MORC4, NAA25, LCOR, EP300, TULP4, INTS6, DNAJC16, ZDBF2, UBN2, ODF2L, CHD1,
MCM8, PTK2, N4BP2L2, DYRK1A, IGF1R, MTRNR2L6, JMJD1C, ELK4, AHCTF1, H4C5, PEAK1, ZBTB37, ZNF638, TPP2, KMT2C, EXOSC6, SCAF8, SACS, KNTC1, INTS2, AAK1, AGO1, VPS13C, RABGAP1, CEP192,
RREB1, TJP1, DOCK7, DNAJC10, KANSL1L, HELZ, ARFGEF1, SMG1P2, ANAPC1, FTO, MED13, ZFX, RBM12B, MTRNR2L8, PHC3, DNMT3A, MED13L, VPS13B, SULT1B1, ITPR2, ZNF562, KANSL1, FAM241A, XPO1, AKAP9,
MPV17L, LTN1, WDFY3, MDM4, RP11-124L9.2, PHF3, USF3, ZNF850, NUFIP2, RLIM, ZNF121, SRGAP1, HUWE1, UBR4, MIPOL1, RNF169, USP24, PIAS2, ZNF460, AFF1, RANBP2, FAM228B, CLN5, ZNF814, NCOR1,
TCF20, ARHGEF12, GAN, MTRNR2L1, MYCBP2, DCAF16, CEP43, UGGT1, VPS13A, WDR43, BAZ2B, DGKH, MKLN1, KMT2A, AP000769.1, NIPBL, AKR1B15, REV3L, TMEM212, MBD5, HAPSTR1, ASB3, CFAP54, ZNF609, SHPRH,
HERC2, AFG2A, ADAM32, SETX, ZNF587, SMU1, ATP9B, DCX, CEP97, CEP295, ANKRD17, SNX13, PTAR1, MYO9A, XRCC2, NUP155, MPDZ, PRKDC, TIGD1, CNOT1, TNRC6B, MMS22L, ARID1B, TASOR2, DICER1,
HIVEP1, OSBPL10, SIN3A, MIER1, RALGAPA1, EEA1, ZNF791, FUBP1, ZBTB20, ERC1, ARFGEF2, DST, SMAD2, PDZD8, CPSF2, BTAF1, PIK3C2A, BROX, AGO3, ADAMTSL3, PCF11, CFAP69, SETD2, PDS5A, BCLAF1,
CCDC14, ERBIN, ZNF264, UBR1, ZNF780A, SMG1P1, ZNF207, POGZ, HEATR1, BDP1, CCDC144A, ZBED6, TRRAP, DENND4C, PPP6R3, WDPCP, ZNF451, SYNE1, CPLANE1, HOOK3, TRIP12, RGPD5, INTU, GOLGB1, WDR74,
EIF4B, PUS7L, KIAA1328, TAOK1, HERC1, FNIP1, ZBTB44, ZNF587B, SMG1, ATM, LIN54, SFT2D2, ARIH1, POLA1, PIKFYVE, UTRN, SPG11, CDK12, RBM15, DDX6, SLFN12L, ADNP, NEDD4, FSIP2, PRRC2C,
BLTP1, TUT4, KAT6A, CDK13, GSTO2, POLQ, ASTN2, WDR36, LRIG2, ICE1, CDKL5, NFAT5, SBNO1, USP8, SPECC1, ZNF37A, CYSLTR1, VPS13D, CHD2, TRIP11, AQR, BPTF, ATAD2B, SMG1P3, PATJ,
THADA, RASEF, AKAP13, ZNF445, LNPEP, NUP43, TOR1AIP2, ZZZ3, BRWD1, MIB1, TAF1, TRPM7, RIF1, IREB2, CCDC125, MACF1, PCNX1, DMXL1, USP37, FRK, RPAP2, ESCO1, TAF1D, HECTD1
